amish
Homo sapiens, Harmonizome dataset GeneRIF Biological Term Annotations

Set type: biological term
Association: gene-biological term associations from literature-supported statements describing functions of genes
Measurement: association by literature curation

Genes (25):
A4GALT, ABCG8, ADIPOQ, ADIPOR1, ADIPOR2, APOB, BAAT, BTC, CASQ1, CFH, CNTNAP2, CTNS, GDAP1, GOT1, HERC2, LMNA, MBL2, MMP1, MMP2, MYBPC3, PAH, SLC25A19, SOCS7, TJP2, TNNT1
